# PMC7924267-media-18.xlsx-down M6-feature

Organism: Homo sapiens
Source: Enrichr library Rummagene signatures
Set type: gene sets mined from supplementary tables of open-access papers
Resource: https://rummagene.com/

Labelled down (1538):
HMGA1, SMDT1, PIK3R2, SNRPC, RPS5, ECH1, SPATA20, ATP7A, CKLF, RPS10, GPNMB, IGFLR1, ARL8A, CMC4, NDST2, MAP3K8, SH3BGRL3, ANTKMT, NOP10, PPP1R2B, PPP1R2, SLC35G6, FPR3, CHML, ITGAM,
MYO7A, RRAGD, OLR1, EMILIN2, ZNF174, FKBP1C, PLPP3, SSR4, RETN, HSD17B14, P2RX7, ANGEL1, TMED9, HSD17B10, CCRL2, ZNF655, SLC38A6, LAMTOR3, SLC25A24, SMIM36, GPR84, CHMP2A, POLR2L, SUPT4H1, ZHX1,
SMIM30, YWHAH, ALOX5, TMEM256, LCP2, EFHD2, FFAR3, NDUFS5, PEDS1-UBE2V1, HCK, RPL39, MRPL41, COX7B, MRPS21, SHB, CEP170, TFAP2D, SIGLEC24P, LSM6, PFDN6, MAFG, EEF1A1, SAP18, PSMB6, IRF5,
SDHD, DBNDD2, MIF4GD, NDUFC1, MTLN, HDHD5, CXCL10, SLC38A7, HAVCR2, MTG1, FXYD6P3, DOK3, RAMAC, RNASE1, CISD2, PTPMT1, DOCK4, GNB4, TYMP, TMED7, SLC35E1, FES, GRIN2D, RPS11, CDC37,
GAS2L3, CSNK2B, EMC4, SNF8, RAB5C, HCST, CCL4L1, UQCR10, ARTN, HSPA14, RBFA, DPM3, CYP27A1, BIRC7, MIF, SLC68A1, ANAPC11, CACNA2D4, SLC12A5, SPN, CAMP, CD300LF, ZMYM6, EEF1AKMT4, CDCP1,
APLP2, SERF1A, RFPL1, PGLS, PNKD, STAT1, MIEN1, HEXB, LSM3, ATP6V0D2, PSAP, PARK7, CFD, SNAPC2, EDF1, EID3, SNRPB2, ISG15, TEX261, LRPAP1, TP53I13, TTYH3, SSNA1, DLGAP3, MFSD12,
CNPPD1, RPS13, PPT1, BRK1, HLA-DOA, CCL3L1, ASPDH, RASA4, NUS1, CEBPB, CR1, FOS, PPIA, TREM1, RAB43, LILRA2, CXCL3, RPS7, MOB3C, SLC25A52, NRP2, COX8A, MYL12A, CHERP, MRPL53,
CIITA, MYDGF, ATP5MK, RPL11, HLA-DRB1, MS4A7, GAP43, GADD45B, NACA, SEPHS2, ATP5PF, VSIG4, SLC43A2, SERF1B, SIRPG, PSMB8, SOAT1, RPL38, MYL6, APOBEC3G, APOBEC3H, RPS15, DDX19B, CLVS2, TMX2,
M6PR, SEC61B, ITSN1, RPL35A, CD37, MRPL47, HMOX1, ZNF136, SNRPB, RPL28, ZDHHC12, TRPV4, FPGT-TNNI3K, LDHAL6A, PAGR1, PLAUR, GNGT2, BABAM1, NDUFA1, TMEM170A, COMMD9, SDHAF2, S1PR2, PPIB, BACH1,
TNFSF12, LGALS3BP, UNC119, NHLRC1, ABRACL, RPS28, FRMD4A, BUD31, TAS2R14, PGA4, IL1RN, MRPL35, PDE4B, MT2A, SIGLEC5, GRAMD4, MS4A6A, ADI1, HLA-DMB, LRMDA, PI4K2A, RBM7, POLR2G, FCGR2A, PCBD1,
NDUFB2, ABHD12, CRYZL1, BLOC1S3, TMEM150B, RPL6, TUBB, FASTKD5, CR1L, PALM2AKAP2, STIMATE, S100A6, SUMO3, CHCHD2P9, ATP5F1A, NDUFB11, HGH1, COX5B, PRELID1, RPS9, SLC33A1, TMEM258, UQCR11, ARL2, POLR2I,
RHOG, MRPL11, CFAP141, AGRP, TLN1, ACP2, BORCS7, ATP5MC1, GAL3ST4, PLTP, TYROBP, SNX10, RPL15, APOE, FGF23, DPP7, FCGR1A, RPL3, DSC1, RPS4X, RNF130, DTD2, GADD45GIP1, RPS26, ERVFRD-1,
RPP21, PRSS53, CAP1, OPRK1, TPT1P8, IFI27L1, RNF7, OASL, GM2A, NAA10, RSKR, ZNF841, SH3BP1, GPR34, EIF3K, FRAT2, C1QC, SCPEP1, CST3, LIN37, ACE, TMEM196, NCF2, TWF1, PSMD9,
ARPC3, CSF1R, SLC61A1, OST4, GGA1, G6PC3, THBD, GARIN1B, ATP5F1E, KRTAP5-10, NDUFAF3, POLR2K, CCL23, PPAN, RPS27A, COMMD6, POMP, SELENOH, SSB, RBAK, CDK2AP2, NAGA, ATP6V0E1, RPS6, UBD,
NPC2, GSAP, EFNA4, FOLR3, TNFAIP2, ALDOA, RPS25, TMEM160, BBLN, TEKT4, C3AR1, UBASH3B, COX6C, MRPL54, TDP2, COX16, LILRB5, TOMM7, TRMT112, NME2, RND2, GOSR2, SCCPDH, CD300E, BAX,
RAMACL, SF3B6, S100A9, STX4, FCGRT, COX6A1, CCDC188, CCL7, PYCARD, JUNB, NDUFS3, COXFA4, TAGLN2, DPH3, TWF2, RBM27, FABP5P3, LAMTOR5, CHCHD10, OSM, TNS3, TIMM17B, GTF2H4, BCL2A1, GPR150,
CCL15, OVCA2, RPL14, RAB20, CCL8, LIPA, GCHFR, TPM3, TMEM235, H2AC4, CCL4L2, PET117, CHMP3, CEP295NL, TGFBI, PLIN1, NDUFB8, FMN1, FUT4, ARHGAP18, CD163, PILRB, FABP5, ARHGAP11A, BLVRA,
NAXE, LIMD2, ORMDL2, RBM3, ATP6AP2, CLIC1, TATDN2, OAZ1, OLFML2B, CTDNEP1, TBC1D2, NDUFA6, GCSH, PIK3R5, ANKHD1, CCR1, JPT1, CRYL1, FPR2, ZNF653, MAFB, RFPL4AL1, GLMP, COMMD7, CYB5R5,
UQCRFS1, CALHM6, ATP6V1G1, MILR1, CLCC1, RPL26L1, AKR1A1, AQP9, C1QB, NEFH, THRSP, PSME2, ZNF266, U2AF1L4, ARPC1B, APOC2, CCDC124, OSGIN2, RHOU, EVI2B, PPP4C, KCTD7, SERF2, NUPR1, NCEH1,
RPL32, NPHP3, RIOX1, KRTAP5-2, ATP5MGL, GPR42, RPL21, SLC6A12, CREBL2, PLEKHO2, STX16, FBXL16, CCL3, GNPDA1, ELOB, TM4SF19, POLR2M, ARF5, FXYD5, CBS, ZC3H10, ARL6IP1, RPS3, PLK3, COPE,
ALDH4A1, TMED7-TICAM2, RPS21, SLC8A1, KIAA0930, RAB4B, GLUL, PHPT1, BRI3, KCNMA1, TXNDC17, LHFPL2, BSCL2, RPL9, INA, PELO, GSDME, ACTG1, AP1B1, ZNF438, PCK2, CREG1, FUOM, OR6N1, OR52N4,
SDCBP, TMA7, SIGLEC1, SRP14, NPL, RPLP0P6, MYD88, SLIRP, ZMAT2, TP53INP2, ROMO1, ATP5IF1, ZYX, SLC1A3, SCO2, MRPS7, CCL25, SLC31A2, CISD3, SLC22A15, MKNK1, ELAVL3, ARPC1A, FPR1, SPP1,
RBM14-RBM4, ATP5F1D, SMIM26, SPG21, DGCR6, ALDH3B1, FLCN, RPL18A, ZEB2, RPL36A, EIF1, FLVCR2, SMIM7, CTSS, TMBIM4, ATP6V1B2, CCL24, SDC2, OSBPL11, VMP1, RPL22L1, GRINA, DRAP1, GJB1, TMEM14DP,
AGGF1, CHURC1, ARMCX6, LEPROT, GNB2, ATP5MF, RFPL4A, KDM4A, HPS6, NDUFA2, TUBA1B, COX6B1, SOCS6, ZNF506, FOXB1, RBM47, OSBPL1A, LAPTM5, SYT5, TMEM35B, NDUFB10, ATP6AP1, CMKLR1, SNRPE, SLC39A3,
RAB8A, RPL24, PEDS1, MACROH2A1, ZNF836, IFI27, MRC1, CD14, ZNF679, SYNGR2, PSMC3, UBE2W, HEXA, SYT3, CHRM1, MARS2, UBE2F, SCAND1, HLA-DQB2, PTGES3L-AARSD1, SIRPB1, TGM4, PYCR2, NEDD8, RPL4,
FNIP2, XKR5, CYBB, SULT1A3, SLC25A5, ZNF585B, TCIRG1, TMEM14EP, PEBP1, RWDD3, LAIR1, FBP1, SNRPD3, UXT, ISY1, HCFC1R1, PAQR8, TMEM147, ATP2A2, DUSP23, OR2L5, TDRD1, KCTD12, SLC28A2, LILRA3,
APOBEC3B, BHLHE41, TMBIM1, RHNO1, TPT1, FLT3LG, LILRA6, PRDX2, HLA-DRB4, VSIG8, NDUFB1, COX7A1, HLA-DQB1, MSR1, RABIF, ZNF735, SNRPGP15, ZMAT5, CYP17A1, HAUS3, TMEM115, FXN, DCTN3, RANBP2, ATP6V0A1,
RPS8, HIGD1A, EMC6, MPEG1, TNFSF13, SCAMP2, ANKRD39, ATXN1L, DAB2, RENBP, BICRA, HIGD2B, RPL27, PPDPF, CYB561D2, VKORC1, NDUFB9, PLD3, CCL18, KYNU, RNF13, BLOC1S6, PLEKHO1, POM121L2, PET100,
CYBA, TSPO, FCER1A, LACTB, LRRC25, COX7A2P2, UQCRB, SDF2L1, VEGFB, LAMTOR2, MDH2, PPARG, TLR2, HOXB7, SPCS1, SMCO4, PLEK, TLR5, COX7C, LYSET, FKBP11, RBP4, SLC35F6, CHN2, ABHD14B,
FCHO2, PEX19, RFK, TMEM208, SLC2A9, CES3, ACSL1, ISY1-RAB43, NDUFB7, DEFB123, BIVM, IFI30, CCL4, UBL5, IFITM2, IDH3B, SNTB1, SLC35G4, PARL, PHB1, DGCR6L, LGALS3, FDX2, PYURF, RPS29,
VPS33B, LAGE3, RPS23, PDF, RPL26, IRAK1, AP2S1, COA4, ERLN, ADIPOQ, ADM, TALDO1, SLC11A1, WIPI1, RPS2, DMXL2, CHCHD2, USP51, NDUFA13, ANG, CTSA, ZNF722, CSTA, MICOS10, TRPM2,
TMEM86A, ATF5, CTSZ, ZNF385A, RNF103, ATP5PB, ARRB2, ABCG1, TIA1, SEC61G, DNAL4, MITF, IRF2BP2, LGALS9C, BSG, TPRG1, CIAO2B, UPP1, SEMA3C, BOLA3, VASP, TMEM14B, CFL1, PSENEN, CMTM3,
PFN1, PDXK, CNIH2, DNAJC25, GABARAP, SLC43A3, PTGR2, DDX39B, LGMN, ARRDC4, MCEMP1, PSMA2, PSMD8, GSTZ1, LGALS9B, POU5F2, EEF2, RPL13A, SDC3, ACBD7, LST1, GUCY2F, NUTM1, MDP1, RBM42,
S100A10, HNMT, NME1, SERPINB2, FKBP1A, RPL13, PRDX5, DNPH1, CHCHD5, COMT, ZMYND15, IL2RG, FGL2, ZFP41, DNASE2, GSTO1, APH1B, C5AR1, ARPC5, UCP2, ADSL, FCGR3B, SLC15A3, LILRB2, TRAPPC1,
NOX1, CCDC88A, TMEM70, BOLA2, COX6B2, OR2AJ1, H3-5, P2RY1, SERPINA1, PPP2CA, PPP1R37, MARCKS, ITGB2, KLHDC9, TOMM22, CAPG, SUMO2, ADAMTSL4, LRG1, AP1S2, TNNI3K, GNG5B, ELAC1, TLR4, SLC47A2,
SULT1A4, SPINK4, CLEC18B, AVPI1, FOLR2, SNX24, LBX2, CALM2, FERMT3, VMAC, MRPS12, ANXA2P2, MSH5, CLIP4, NAGK, RPLP2, SLC11A2, IL13RA1, TEC, TMEM219, RPL23A, FKBP15, EPSTI1, GPX4, NEU1,
CLCN7, RAD51D, SYNGR4, FCGR3A, NDUFA9, ATP5PO, SMARCE1, RS1, RPS19BP1, VPS37D, SULT1A1, PPP1R18, LRP1, RPL7, FMC1-LUC7L2, GALE, RAP2B, TLR6, CLEC4A, PRR27, MEA1, AKR1B1, CATSPER3, RNASEK, PGA3,
TKT, GABARAPL2, USE1, DNAJC14, MRPL51, CCDC42, RASA4B, ARPC4, VAMP5, CAPNS1, SVBP, VPS25, RNASET2, TIMM13, ANXA2, MGAT1, GBP5, ZNF585A, COA8, GCOM1, RPL7A, SLC35G5, ZNF551, BANF1, TMEM106A,
LDHAL6B, MMP19, POP4, PCOLCE2, NDUFB5, CXCR1, TIPE2, JOSD2, WDR87, EML4, RABGGTA, TMEM138, SNX8, ASGR1, MRPS24, PRDX3, RNF5, CHMP1B, APOBEC3D, HSPE1, IL10RA, TOMM40, POLD4, FCER1G, MT1X,
RBM12, PSMB3, AP1S1, INAFM2, SMG8, CTSD, RCN3, CALR, UBA52, FEN1, CLEC7A, NRAS, NGRN, SDSL, DCPH1, PMF1, PGD, ARF3, DPH3P1, MYL12B, FKBP2, TMEM42, ATP6V0B, RNF19B, RFPL2,
LRRC8C, COLGALT1, RRM2, RPS3A, CD74, TSTD1, DNASE2B, LYRM9, SHD, PLA2G7, SYS1, AKIP1, RNF135, EFNA2, GSTP1, MPHOSPH6, PIGM, CCDC107, PFDN5, TNFSF13B, VAMP8, ZNF562, CTSB, TCN2, S100A1,
CSTB, TMEM176B, RNASE6, TMSB10, SF3B5, STAB1, PSME1, FGF6, RPS15A, TAF9, CCL3L3, GPR137B, NCKAP1L, MMP12, FAM89A, ATP5MC3, KRTCAP2, HLA-DMA, DAPK1, CSRP3, MRPL57, COX14, RPL29, TMEM127, SOCS3,
CCL2, HLA-DQA2, ATP1B3, SLC4A11, RPL22, ZG16B, NLRP4, NDUFS6, LILRA4, P2RX4, GNG5, EEF1A1P5, TMEM205, SLC16A6, RAB42, ATP5ME, IL23A, RPS26P11, RTN4R, MGLL, CTSL, ADAT3, S100A11, UQCRH, HSBP1,
LAMP1, NR1I2, PLAU, TMSB4X, MCRIP2, UQCRHL, SNRPD2, MERTK, PLSCR1, EIF6, ADAP2, ATP5MJ, MRO, NSA2, RNPEP, S100A4, TFPT, NDUFB3, COX4I1, NINJ1, PSMA7, KTI12, PLEKHB2, H2AJ, TMPPE,
NXT2, IRF9, HOXB4, RAB5IF, ZNF267, EEF1G, AKT1S1, LY75-CD302, TMEM176A, RPL36AL, LY96, PA2G4, SUCNR1, PSMC4, TNFSF12-TNFSF13, ZNF605, ALKBH7, ATF7, NME1-NME2, FTL, NDUFC2, CALM3, BTK, DYNLT2B, LSM5,
KRT79, DCUN1D3, CLN5, PTPN6, NME2P1, CCL20, EIF5A, SPATA13, GNG10, MED26, MYZAP, RPS14, GRB2, RPL8, IER3IP1, NDUFA3, ALDOC, IVNS1ABP, GDPGP1, CD44, SRGN, SIRPA, ACTR2, HES2, MFSD1,
MRPL12, FPGT, TOMM5, HCAR2, SULT1A2, FCGR1BP, RPL30, PIGS, PYHIN1, UQCRFS1P1, COMMD3, TMA7B, HCAR3, TIMM10, IL18, CLMN, HLA-DRA, HS3ST2, SLC16A10, SOD2, INHBA, GTF2H5, RASSF4, OR2L3, NUDT1,
FMNL2, NSMCE3, TPBGL, LILRA1, HIGD2A, TPI1, COPS9, RNF181, IL27, HBEGF, VAT1, CLDN23, EIF1B, ALOX5AP, SAT1, MANSC4, TXN, VPS29, RPS16, SH3PXD2B, TFEC, CXCL1, IFT80, BBS5, H2AC21,
ABCA1, ZNF511, RPL18, CNPY3, HLA-DQA1, SLC35G3, ENY2, A1BG, LAMP2, SLX1A, AIF1, CXCL2, ATP5MC2, CD68, KCNE3, OR2L8, SLC25A39, MRPL34, FMC1, MS4A4E, RPL37AP8, PSMB10, ACOT2, GTF3C6, CORO7,
GRN, TMEM14C, PPAN-P2RY11, ATP5F1B, TIMM8B, SIGLEC14, NHP2, H2AC8, RPL36, ADRM1, CEBPA, SPTSSA, ACP5, CD52, ATP5PD, RPS19, SLC25A51, CUTA, MRPS17, SPI1, NDUFA11, ZNF561, PPP1R3G, PMF1-BGLAP, GASK1B,
APOBEC3F, SLC7A7, LAMTOR4, TFRC, MRPL30, PRDM14, MS4A4A, FXYD6, CLEC18C, OSCAR, FTH1, RPLP1, HOMER3, SLX1B, ADORA3, TIGD3, ARPIN, NR1H3, APRT, CHGB, STAC, ADTRP, ACOT1, ZFP91, RPL23,
TAP2, VIM, CENPX, ANKRD22, YBX1, SLC36A1, RBM34, SECTM1, TSNAX, CHCHD1, PIK3AP1, ABR, ANKHD1-EIF4EBP3, ARHGAP10, CD81, PSMA6, CLDND2, SMIM3, RPS24, IGSF6, TLR8, NUCB1, RPL34, AARSD1, RIPK3,
ATP5F1EP2, REX1BD, CORO1B, KLHL6, DNAJB4, EEPD1, GPR65, TMEM80, PGA5, MORN2, AURKAIP1, LAP3, GPSM3, SHLD3, LY75, ANXA5, RPL12, MPV17L, SLC47A1, SRI, CRIP1, ASAH1, LAIR2, RPS27, SLCO2B1,
DCSTAMP, TM9SF1, FABP4, TREM2, ZBED6, B3GNT5, VPS33A, OR8G5, SQOR, RPL17, SYK, RPLP0, ARL11, SIGLECL1, RPL19, GAA, ADAMDEC1, EIF5AL1, ATP6V0C, TICAM2, GHITM, UQCRC1, GLIPR2, FGD2, ZNF410,
SURF1, APOC1, OR2L2, VAMP2, BCAP31, NEURL2, MARCO, FYB1, HPSE, SLC31A1, MRPL27, C1QA, ISCU, GBGT1, ERF, ARHGEF10L, C1QBP, HSD3B7, PRDX1, MRPS28, ATOX1, FNIP1, EVI2A, KRTAP5-7, ALOXE3,
RBM14, LGALS1, MNDA, ACTB, EIF4EBP1, AP2M1, PRR13, ZNF486, RFPL3, BCKDHA, MGST3, LILRB1, ANPEP, AWAT2, OMA1, ITPRIPL2, IFI27L2, WBP1, EXOSC3, AIFM3, G6PD, CIB3, NDUFS7, RNF103-CHMP3, TPP1,
ATP6V0D1, BLOC1S1, EGLN2, RGL1, PHAF1, PLBD2, NLN, RMDN3, NDUFS8, ADPGK, S100A8, SLC35A3, SLC26A11, BOLA2B, ARHGDIB, SKOR1, ZFP36, SYNJ2BP, WDR83OS, RPS27L, METRNL, TARDBP, SLC3A2, CXCL16, TRAPPC2L,
CDPF1, SPAG5, STXBP2, TSGA10IP, CNPY2, RPL37, SLC7A8, LTBR, GNA13, BLOC1S5, TIMP2, GAPDH, CLEC18A, MS4A6E, CTSC, SH3TC1, NUP62, PTAFR, CXCL6, PPP3R1, LCP1, SLC13A1, ATP5MG, KMO, CD84,
RNH1, GET4, ZSCAN26, CFAP184, PPP1R2P1, HLA-DRB3, PDE4DIP, LIPT1, IDH3G, DNAJC25-GNG10, RUFY4, PDIA4, LGALS9, HLA-DRB5, BLVRB, IFNAR2, ITGAX, UQCRQ, COA3, SNRNP25, BORCS8, RPS12, DHRS9, TIMM10B, NAA80,
SAMHD1, LYZ, CTSV, SLC5A3, HTRA4, HNRNPUL2, H1-1, COX5A, ZNF8, DBI, THEMIS2, NRROS, PIGBOS1, GIMAP1, MCOLN1, GPBAR1, RPL10A, NDUFC2-KCTD14, SLC25A19, HAMP, CLN3, CLTA, H3-3A, ATP6V1F, FAU,
RPS18, SPINK6, MICOS13, CXCL5, ME2, SELENOK, HK3, SCLY, CD63, RPL37A, MPP1, IDH1, GNS, KDELR2, TMEM141, MRPL52, RPS17, PLXDC2, LACC1, NDUFA7, NPB, IFITM3, BTF3, HS3ST1, EMP3,
COX7A2, FDXACB1, KCNE1, TSGA13, TUT1, DYNLL1, TSPAN4, MCL1, RPL27A, TMEM91, NENF, SLAMF8, SNRPG

Study: PMC7924267
